Organism: Homo sapiens
Source: Alliance of Genome Resources disease annotations
Evidence codes: IAGP association of genotype and phenotype

Associated genes (1):
- MTO1 (mitochondrial tRNA translation optimization 1): implicated, IAGP

Disease: combined oxidative phosphorylation deficiency 10
A combined oxidative phosphorylation deficiency characterized by hypertrophic cardiomyopathy and lactic acidosis that has material basis in homozygous or compound heterozygous mutation in the MTO1 gene on chromosome 6q13.
Identifier: DOID:0111480
Synonyms: COXPD10; infantile hypertrophic mitochondrial cardiomyopathy, and lactic acidosis; mitochondrial hypertrophic cardiomyopathy with lactic acidosis due to MTO1 deficiency; MTO1-RELATED CONDITION
Parent terms: is a autosomal recessive disease; is a combined oxidative phosphorylation deficiency
